# hsa-miR-212-3p

Organism: Homo sapiens
Source: Harmonizome dataset MiRTarBase microRNA Targets
Set type: microRNA
Association: target gene-microRNA associations from low-throughput or high-throughput microRNA targeting studies
Measurement: association by data aggregation

Genes (12):
- AGO1 (argonaute RISC component 1)
- BRCA1 (BRCA1 DNA repair associated)
- CCNA2 (cyclin A2)
- CCNB1 (cyclin B1)
- DPF1 (double PHD fingers 1)
- KCNJ2 (potassium inwardly rectifying channel subfamily J member 2)
- MECP2 (methyl-CpG binding protein 2)
- PEA15 (proliferation and apoptosis adaptor protein 15)
- PTCH1 (patched 1)
- RB1 (RB transcriptional corepressor 1)
- TJP1 (tight junction protein 1)
- WT1 (WT1 transcription factor)

Link: http://mirtarbase.mbc.nctu.edu.tw/php/detail.php?mirtid=MIRT006504
